Organism: Homo sapiens
Source: Harmonizome dataset DepMap CRISPR Gene Dependency
Set type: cell line
Association: gene-cell line associations by sensitivity of cell line to gene knockdown
Measurement: relative cell proliferation

Genes (611):
DNMT3A STXBP5 TSLIG3A APOC3 CWH43 ACTL8 NXPE2 MAN2A1 RASGRP3 KCNQ1 ADCY7 TACO1 NSUN3 SYNJ1 APOA1 CHM SURF1 BICRAL SPOCK2 POU2F2 SEPTIN11 CYB561A3 INPP4A POU2AF2 MFSD2B
RABEP2 PEX12 CFAP68 ITSN2 TOMM7 PM20D1 PPOX IRF8 ODC1 GAPVD1 IMMP2L PREPL PEX14 ADIPOR2 MAGT1 LDLRAP1 AKT2 IKZF3 TMEM170A HIF1A YBEY WFDC11 MEF2B TMPRSS5 SLC71A2
MFSD2A HTT DSCAML1 SLC29A3 BCL6 SLC38A1 MTF2 SDF4 WDR62 BLTP1 PEX5 SRPK1 RETSAT FLVCR1 GADD45B XPO4 C15orf62 PPP1R21 HTR3B CCDC32 ANXA7 PEX19 ABCG4 POU2AF1 ATAD2B
MSS51 FOXR1 SPTBN1 POU2AF3 TXN2 FCHO1 ALAD EIF4EBP2 ST3GAL5 SGPL1 HTRA2 TTC36 MTX2 TRMU ARID4A REEP1 EBF1 PUS1 FNBP1 PEX13 PIK3CD RALGAPB TPPP ZNF276 SRM
ATXN2L ST6GALNAC2 CILK1 CNNM4 B3GNT2 DDX39A FNIP1 DND1 ARHGAP1 LCP1 ESYT3 STK10 MTERF4 SH3GL1 TMPRSS13 BLTP3B KCTD9 CDH23 ATOH8 FAM228A TRABD2A FASTKD4 OR5AU1 MTX1 ARID5A
RFX8 EML6 SFXN1 MTO1 HMBS COX14 DTNB SLC39A9 WAS CRACDL PEDS1 RAET1L BACE1 EZH2 PEX2 FAM3A DGKZ AFF3 PDILT CCNT1 PEX10 NDST2 SELENOT UROS ARL5B
SLC6A6 COA4 TUBA1A PRKACA VAMP5 SUPT7L GOLGA7 LDLR TRIM4 ST3GAL2 GLS CSK LPCAT1 TMEM208 ADPRH SELENOI COL13A1 EGLN2 RNF6 LPCAT3 PITX1 FCRLA MTCH2 SUPT3H FAHD2A
VWA3B EFR3B GTPBP8 CHD3 HSPB7 GEN1 TK1 RTN4 CHMP4A MAN1A2 STT3B MTIF3 VPS26A TAPBPL SPATA45 SPATA22 GNG5 DPPA2 PEX6 CLPB PTRHD1 GALE XPO6 PEX26 ADCY3
NANS FOXRED1 ZNF737 CLUH CD3E LTAP1 NLRP2 GTPBP3 HIP1R MTRFR CHRNA4 RAB18 TMEM129 RNF149 TRIT1 TTC7A ODAD1 FZR1 BOD1L1 GRID2 VASH1 XRCC1 B4GALT3 WRAP53 MICOS13
TRIM49D1 ANAPC7 MGAT2 ACSL4 KLHL40 DOT1L STMN3 ANXA3 VPS13B PSMF1 HAX1 BLM PPCDC KIAA1191 SLC31A1 ATP6V0E1 PRDM12 FHL3 MPV17L MTIF2 PEX1 RTKN2 SND1 FOLH1 PAX5
MTG1 ZP3 MBNL1 CPOX MAP4K4 ZSWIM8 MRPL13 PDXK LYG2 NMUR2 TMEM123 AP2A1 STK11 KIAA2013 CPNE1 ST6GALNAC4 HMGXB3 GPR31 ASTL PIM2 BAHD1 ARMH3 TBC1D20 KDM3A OR10H1
MALSU1 RAB5C DCPS CEP126 GORAB WIPF1 HDAC7 COX18 OLFM1 PET117 FIG4 KRT80 SCO1 PTPRZ1 LHX5 RGS20 PSAP CCDC185 SRSF12 KMT2A LIG3 FKBP14 TXNDC9 MTF1 ITPK1
ROCK1 CDC25A SFTPB STIP1 SH3RF2 SMIM11 GTF3C6 DMAC1 THNSL2 OPA3 LPAR5 NTF4 CYB5R5 SYNPO2L MRPL2 TP53I3 SP6 CSPG5 LRRTM3 MGAT1 PBX2 CHCHD3 HIPK1 UCKL1 SLC20A1
CCDC22 NDUFB2 HIGD2A PCGF5 ZFYVE19 SMARCD1 TSC2 BPNT1 ATP2B1 TRIP10 MMP10 GALNT2 CCDC47 TFB1M DNAJB12 CNPY4 IFT140 GTSE1 MYOZ1 FASTKD5 PCDHB4 C10orf88 CCND3 MRPL30 MCAT
CAPG JADE2 CYB561 WASHC3 KPNA7 EED CARS2 TSPAN16 CNOT11 MED15 ELF1 TADA2B PLG NEUROG3 H1-5 PIAS1 POLG2 PSMB8 PTP4A3 CNOT4 RABEPK COA3 PDHB GTPBP10 RNF19B
PALM3 LIG1 TM9SF1 SLC4A1AP TAGLN NCOR1 AZIN1 VPS33B OR4S1 SMYD1 MCU PDE12 GRIN1 HARBI1 NCMAP KCNG1 DENND1A HRG ATP1B3 NDUFV2 TMEM14B NOXA1 COA6 MRPL40 ALAS1
AP5B1 FUBP1 NOA1 NDUFB5 NPFFR1 MBD2 CHKA C11orf87 RCSD1 COX15 CA3 ANKRD65 PPIF GADD45GIP1 GALNT18 MAPK8IP3 NDUFA10 SYDE2 RNASEH2C RAB43 TTC23 GPT2 TUBB2B RAB35 LIPT1
SLC38A10 DARS2 BRPF1 CYP2A13 OR14A16 SIMC1 RPUSD2 ALCAM ARF6 OR2V1 OR4K15 TMEM239 DCTN1 OIT3 ASXL1 DYNC1LI1 MRPL44 RPUSD3 PDCD6 OR2M3 MRM2 CMC1 MCF2L PFDN4 EMC6
NMNAT1 RMND5B GATB USP12 YME1L1 TBCK CSGALNACT1 PQBP1 IFNA1 INCA1 CACYBP SP1 DOLK RAB14 UAP1 ALDOC OR2B6 CSDE1 MRPS9 MIDEAS TMEM209 AK2 ATPAF2 STXBP1 PPP2R2A
NDUFA1 GUCY2D RNF103 RUFY3 GP2 DHX30 SPHK2 CIMIP1 ARGFX RBM5 GCKR TIMMDC1 TPSG1 HIP1 TRUB2 RTP5 ATP1A3 CCDC93 SMS DPEP3 AP4B1 PPP1R14D NODAL CYB5B SLC7A1
SPI1 CEPT1 SEC16B PTDSS1 SPOP ZNF143 ZBTB37 SMIM29 DDX28 MMGT1 ARMCX6 PRRG2 POLG SLC68A1 SLC35A4 OGA TOMM70 FZD2 MEN1 SDHA SAP130 TRIM16 ANAPC13 UBE2J2 MIPEP
GARRE1 ASPRV1 TRIM40 SP3 TAP1 MEPE DUOX1 PLA2G12B C17orf58 PDXDC1 YTHDF2 ARL10 ANGPT2 MRPS15 PAFAH1B2 CNOT10 GOLGB1 DENND6A VKORC1L1 MTFMT CSF1R PCYT2 GLB1L SPATS2 ANGPTL1
COMMD2 AVP TADA1 AZGP1 MYL3 PNPLA8 OR2T29 SLAMF8 EPC1 MUC6 MRPS7 TAF5L ACSL3 TTF1 RALGAPA1 RICTOR MRPL20 FGD5 ZFAT PI4KB PLEKHF2 HARS2 TMEM160 HK3 VCF2
FAM178B SCAF4 TFE3 STARD7 KRTAP5-1 NBPF3 NGRN PCDHAC2 GATC BLTP3A SUSD2 SLTM WASHC5 LCMT1 KRCC1 SMIM2 SMPD3 RNASEH2A AP5Z1 LOC391003 UQCR10 SEL1L3 AIFM2 DCAF15 POGZ
MRPS2 CHAMP1 SCAF1 CEP89 TROAP COG2 WDR45 EMC2 NPHP4 NDUFC1 CSRNP2

Set: HT
cell line derived from B-Cell Non-Hodgkin's Lymphoma Metastasis (Cell Model Passports, SIDM00661)
Link: https://depmap.org/portal/cell_line/ACH-000914
